microRNA set: mir-1915
Organism: Homo sapiens
Source: miEAA, miRBase Family precursor

microRNAs (1):
- hsa-mir-1915
